Cancer-associated fibroblast, Lung, Lung Cancer
Homo sapiens, CellMarker 2.0

Papers: Single-Cell Analyses Reveal Diverse Mechanisms of Resistance to EGFR Tyrosine Kinase Inhibitors in Lung Cancer. Cancer research 2021 (PMID 34247147)
Tissue: Lung
Condition: Lung Cancer

Marker genes (1):
- VCAM1 (vascular cell adhesion molecule 1): experiment (PMID 34247147)
